Organism: Rattus norvegicus
Source: MSigDB C2, Enrichment Map gene sets
Note: members projected from human orthologs

Genes (16):
Myc Raf1 Nfkb1 Mapk1 Prkca Plcb1 Tnf Mapk3 Cuzd1 Jun Fos Prkcb Hras Map2k1 Nfkbia Rela

Pathway: BIOCARTA_CDMAC_PATHWAY
